SISO
Homo sapiens, Harmonizome dataset DepMap CRISPR Gene Dependency

cell line derived from Cervical Carcinoma Tumour (Cell Model Passports, SIDM00394)

Link: https://depmap.org/portal/cell_line/ACH-001650
Set type: cell line
Association: gene-cell line associations by sensitivity of cell line to gene knockdown
Measurement: relative cell proliferation

Genes (331):
YES1 NFIC UBE2G1 TAF9B LEFTY1 UBE3A OR52E2 LHB MYL11 KIR2DL1 PSG6 OR2A25 DCLRE1C BCL10 RFFL OR2H2 FCN2 ATPAF2 PAPOLA CEP44 GP2 ARHGEF35 ZER1 TNS4 CMPK2
PASK CLUH BCAR3 CCDC166 CYP4F3 RAB42 OR2D2 PTCHD4 FOXD4L5 BEND4 SIRAL2 ZNF284 DDAH2 ARHGDIA GALNT13 METTL8 ST6GALNAC4 KIAA0232 SLC26A11 ACP3 OR13C2 SPDYE4 GAS2L3 FUBP3 KRTAP9-9
TGIF1 IDH3G KRTAP9-8 CHP1 DIAPH1 IFNA17 PSG8 RAB40A NMNAT3 CENPO ZNF177 PSG4 DYRK1A RGL2 KIR3DL2 OR2B11 LEMD1 CUL4B ZNF35 MYD88 GALP SHISA6 DNAJC24 PIGB H2BC1
ARSG SH2D5 KIF2A SPOP DLGAP2 OR2M7 CELF1 RAD23B DMBX1 DCHS2 CCP110 ZNF124 XAGE2 ZNF808 PCDHB12 ERCC6L TDP2 PBRM1 PTPRN2 TMOD2 ZBTB7B PSG9 RER1 PPARGC1A LPA
ZNF490 TBC1D31 MIDEAS UGT2B7 PLTP NPAP1 FREY1 MAP3K7 YIF1B IL1B GPR83 DOCK5 ZNF511 TGFBR2 GSG1L FAM120C KRTAP13-4 SLC30A10 VMAC ATAD3B FAM167A TET2 TMEM74 TGFBR1 MALT1
ADAMTS20 AOX1 MATR3 DNAAF8 HOXD4 ASF1B ALOX15 DOLPP1 SLC26A3 C1QTNF2 BCAT2 RAD50 EXOC7 SPOCK2 SYT6 IRAK1 CRTC3 FGD1 DHX35 OR5V1 AHR KRT10 TMEM131 MCTS1 FKBPL
RHOXF2B FBXO28 PRRX2 UBTD1 CYS1 PRAMEF12 FLG HNRNPA3 TENT5D MTERF1 ZNF675 KIR2DL4 SLX4 UBB PDE6G TMCO6 ZNF573 POU3F4 SPEM1 TEX29 CCDC89 MUC5B GTF2I PATL2 ALG8
PRAM1 ISL2 BAX MUS81 OAZ3 CTRB1 FLYWCH1 SST ACSS2 TRPV6 SLC35H1 EXOC2 OR4K5 IFNA21 ZNF775 VSX2 KATNIP SEC14L5 MIIP ZNF518B ZNF583 OR10A3 UNKL KRT7 MPDU1
GPR50 LCE3E GIMAP6 CYP4B1 DSCC1 NTRK2 GBP2 PSME3 HCN2 SLC25A2 RNF43 CIB4 SLC2A14 WASF2 LTBP2 MAGEA11 RANBP3 TOMM70 TNFRSF9 KCNA2 CENPU TMEM174 TRIP13 RSU1 SUSD4
CELA2A KRTAP10-1 DTX2 RPL39L PANX3 ZNF577 UGP2 ZNF230 SP1 TAS1R2 ALG5 AOAH BASP1 KLK9 PTPRD SPTY2D1 PITRM1 CMTM2 HECTD1 ADH6 AASS FLYWCH2 PTP4A1 LDHA CDIN1
CHST6 PXN CAPZA1 GOLT1B CFAP97 GCAT UBALD1 FOXK1 CHCHD3 TTC31 C18ORF21 POC1A IGF1R TRMT6 SEMA3F OLFM1 BLTP1 IMMT KRT6B PARN GLMN MTCH2 CYSRT1 TRMT61A DYDC2
GPR6 MDFI PTDSS1 EPSTI1 ABHD17A SPATA31A7 PALB2 UTP14A FASN IWS1 TMEM132B DDX1 FBXW10 LEMD2 DNAJC7 KRTAP19-3 DNTTIP1 C1D PTGES3 ENTPD1 RBM45 PRB2 CNN2 IFNA14 FBXL18
ZNF100 SLC68A1 MGLL KRTAP10-11 TEAD4 EPC1 ACTA1 SOCS3 H2BC3 DLG5 SNTG2 BARX2 CYP4F11 SMIM14 CEP85 CDH26 VEZT LIG4 OR1L1 RAX GBP6 TAPBPL AIP KLHL1 RHOU
DNTT GPR152 TRERF1 KRTAP4-4 KRTAP10-9 TCTN3
